developmental and epileptic encephalopathy 85
Mus musculus, Alliance of Genome Resources disease annotations

A developmental and epileptic encephalopathy characterized by onset of severe refractory seizures in the first year of life, global developmental delay with impaired intellectual development and poor or absent speech, and dysmorphic facial features that has material basis in heterozygous mutation in the SMC1A gene on chromosome Xp11.

Identifier: DOID:0070380
Synonyms: DEE85; developmental and epileptic encephalopathy-85 with or without midline brain defects; early infantile epileptic encephalopathy 85; early infantile epileptic encephalopathy 85, with or without midline brain defects; EIEE85
Parent terms: is a early infantile epileptic encephalopathy; is a X-linked dominant disease; is a developmental and epileptic encephalopathy
Evidence codes: IEA electronic annotation

Associated genes (1):
- Smc1a (structural maintenance of chromosomes 1A): implicated via orthology, IEA based on SMC1A (Hsa)
